ecdysone receptor holocomplex
Drosophila melanogaster, Gene Ontology annotations

A heterodimeric complex containing the products of the insect genes Ecdysone receptor (EcR) and ultraspiracle (usp). Binding of ecdysone promotes association between the two subunits, and the receptor complex then initiates molting and metamorphosis by binding DNA and regulating the transcription of target genes.

Identifier: GO:0008230
Parent terms: is a RNA polymerase II transcription regulator complex
Child terms with annotated genes: repressor ecdysone receptor complex (2); activator ecdysone receptor complex (2)
Aspect: cellular component
Evidence codes: IMP mutant phenotype; IPI physical interaction

Genes annotated directly (2):
- usp (ultraspiracle): part of, IMP PMID:22628309; IPI with EcR PMID:8524239
- EcR (Ecdysone receptor): part of, IMP PMID:22628309; IPI with usp PMID:8524239

Further genes annotated to more specific terms (1):
- alien (alien)
